Organism: Homo sapiens
Source: miEAA, miRTarBase mature

microRNAs (32):
hsa-miR-548v, hsa-miR-187-5p, hsa-miR-100-5p, hsa-miR-10b-5p, hsa-miR-513c-3p, hsa-miR-4659a-5p, hsa-miR-513a-3p, hsa-miR-6758-5p, hsa-miR-6832-5p, hsa-miR-218-5p, hsa-miR-222-3p, hsa-miR-377-5p, hsa-miR-203a-3p, hsa-miR-3606-3p, hsa-miR-504-5p, hsa-miR-3658, hsa-miR-221-3p, hsa-miR-580-3p, hsa-miR-944, hsa-miR-7162-3p, hsa-miR-511-3p, hsa-miR-4659b-5p, hsa-miR-655-5p, hsa-miR-345-3p, hsa-miR-6507-5p,
hsa-miR-3144-3p, hsa-miR-32-3p, hsa-miR-6856-5p, hsa-miR-6086, hsa-miR-125a-5p, hsa-miR-4732-5p, hsa-miR-10a-5p

microRNA set: SNX4
